Disease: atrial heart septal defect 5
Species: Xenopus tropicalis
Database: Alliance of Genome Resources disease annotations
Description: An atrial heart septal defect type 5 that has material basis in heterozygous mutation in the ACTC1 gene on chromosome 15q14.
Identifier: DOID:0110110
Synonyms: ASD5; atrial septal defect 5
Parent terms: is a autosomal dominant disease; is a atrial heart septal defect
Evidence codes: IEA electronic annotation

Associated genes (1):
- actc1 (actin, alpha, cardiac muscle 1): implicated via orthology, IEA based on ACTC1 (Hsa)
